TAP complex binding
Rattus norvegicus, Gene Ontology annotations

Binding to a TAP complex.

Identifier: GO:0062061
Parent terms: is a protein-containing complex binding
Aspect: molecular function
Evidence codes: ISO sequence orthology

Genes annotated directly (2):
- Tapbp (TAP binding protein): enables, ISO
- RT1-CE16 (RT1 class I, locus CE16): enables, ISO
